I band
Caenorhabditis elegans, Gene Ontology annotations

A region of a sarcomere that appears as a light band on each side of the Z disc, comprising a region of the sarcomere where thin (actin) filaments are not overlapped by thick (myosin) filaments; contains actin, troponin, and tropomyosin; each sarcomere includes half of an I band at each end.

Identifier: GO:0031674
Synonyms: I disc; isotropic disc; J disc
Parent terms: is a cellular anatomical structure; part of sarcomere
Child terms with annotated genes: Z disc (4)
Aspect: cellular component
Evidence codes: IDA direct assay; IEA electronic annotation

Genes annotated directly (8):
- ketn-1 (Kettin homolog): located in, IDA PMID:16597697; IEA
- lev-11 (Levamisole resistant protein 11;Tropomyosin;Tropomyosin isoforms a/b/d/f;Tropomyosin isoforms c/e): located in, IEA
- mel-26 (Protein maternal effect lethal 26;Protein roadkill): located in, IDA PMID:22621901; IEA
- scpl-1 (CTD small phosphatase-like protein 1): located in, IDA PMID:18337465
- T03G6.3 (Ectonucleotide pyrophosphatase/phosphodiesterase family member 6): located in, IDA PMID:20226563
- ttn-1 (Ig-like domain-containing protein;Titin;Titin homolog): located in, IDA PMID:20346955; IEA
- unc-70 (Spectrin beta chain): located in, IDA PMID:10811831
- unc-87 (Protein unc-87): located in, IDA PMID:7929573; IEA

Further genes annotated to more specific terms (4):
- ZK1321.4 (PDZ domain-containing protein)
- pat-3 (Integrin beta pat-3)
- atn-1 (Alpha-actinin, sarcomeric)
- alp-1 (LIM zinc-binding domain-containing protein;PDZ and LIM domain protein Zasp)
